acivicin
Homo sapiens, DSigDB

Evidence: PubChem bioassay activity

Targets (3):
- AR (androgen receptor): Potency 10.6822 uM
- CYP19A1 (cytochrome P450 family 19 subfamily A member 1)
- TDP1 (tyrosyl-DNA phosphodiesterase 1): Potency 1.6789 uM; Potency 2.1136 uM
